Organism: Mus musculus
Source: miEAA, GO Annotations indirect mature

microRNAs (124):
mmu-miR-568 mmu-miR-466d-3p mmu-miR-574-3p mmu-miR-675-3p mmu-miR-466i-3p mmu-miR-466n-3p mmu-miR-669f-3p mmu-miR-1897-5p mmu-miR-15a-5p mmu-miR-376c-3p mmu-miR-34b-5p mmu-miR-466j mmu-miR-181b-5p mmu-miR-466o-3p mmu-miR-5125 mmu-miR-130b-3p mmu-miR-24-3p mmu-miR-219a-5p mmu-miR-337-5p mmu-miR-3093-3p mmu-miR-3069-3p mmu-miR-1195 mmu-miR-3110-5p mmu-miR-3085-3p mmu-miR-297b-3p
mmu-miR-466e-3p mmu-miR-329-3p mmu-miR-1192 mmu-miR-467e-3p mmu-miR-3470a mmu-miR-466e-5p mmu-miR-1971 mmu-miR-3572-3p mmu-miR-466k mmu-miR-378a-3p mmu-miR-1981-5p mmu-miR-9-5p mmu-miR-124-3p mmu-miR-3470b mmu-miR-133a-3p mmu-miR-1912-3p mmu-let-7b-5p mmu-miR-466q mmu-miR-1199-5p mmu-miR-324-3p mmu-miR-467d-3p mmu-miR-1931 mmu-miR-297c-3p mmu-miR-679-3p mmu-miR-804
mmu-miR-1896 mmu-miR-466a-3p mmu-miR-205-5p mmu-miR-1251-5p mmu-miR-495-3p mmu-miR-3473d mmu-miR-344f-3p mmu-miR-3473a mmu-miR-684 mmu-miR-467g mmu-miR-135b-5p mmu-miR-362-3p mmu-miR-124-5p mmu-miR-135a-5p mmu-miR-466p-5p mmu-miR-129-2-3p mmu-miR-466b-3p mmu-miR-467f mmu-miR-185-5p mmu-miR-466a-5p mmu-miR-7b-5p mmu-miR-340-5p mmu-miR-1b-5p mmu-miR-669m-5p mmu-miR-1933-3p
mmu-miR-466n-5p mmu-miR-466f-3p mmu-miR-7013-3p mmu-miR-129-1-3p mmu-miR-1942 mmu-miR-466m-5p mmu-miR-342-3p mmu-miR-466i-5p mmu-miR-425-5p mmu-miR-467c-3p mmu-miR-674-5p mmu-miR-467b-3p mmu-miR-3064-5p mmu-miR-760-5p mmu-miR-463-3p mmu-miR-466c-3p mmu-miR-466h-5p mmu-miR-1955-3p mmu-miR-3473c mmu-miR-3473b mmu-miR-3065-5p mmu-miR-669c-3p mmu-miR-1943-5p mmu-miR-466d-5p mmu-miR-3095-3p
mmu-miR-1187 mmu-miR-122-5p mmu-miR-3087-3p mmu-miR-541-5p mmu-miR-149-5p mmu-miR-692 mmu-miR-223-3p mmu-miR-301b-3p mmu-miR-7217-5p mmu-miR-3089-5p mmu-miR-181a-5p mmu-miR-377-3p mmu-miR-882 mmu-miR-17-5p mmu-miR-758-3p mmu-miR-297a-5p mmu-miR-29b-2-5p mmu-miR-466p-3p mmu-miR-466m-3p mmu-miR-466l-5p mmu-miR-362-5p mmu-miR-26a-5p mmu-miR-19b-3p mmu-miR-384-3p

microRNA set: microvillus (GO:0005902)
